Organism: Drosophila melanogaster
Source: FlyEnrichr library GO Biological Process 2018
Set type: genes annotated to a Gene Ontology biological process

Genes (12):
- N (Notch)
- shi (shibire)
- S (Star)
- rst (roughest)
- sav (salvador)
- arm (armadillo)
- hpo (hippo)
- Chc (Clathrin heavy chain)
- aPKC (atypical protein kinase C)
- hid (head involution defective)
- Delta (delta)
- ec (echinus)

Set: retinal cell programmed cell death (GO:0046666)
